Set: regulation of biomineral tissue development
Species: Homo sapiens
Database: Harmonizome dataset GO Biological Process Annotations 2023
Description: Any process that modulates the frequency, rate or extent of biomineral tissue development, the formation of hard tissues that consist mainly of inorganic compounds. (Gene Ontology, GO_0070167)
Link: http://amigo.geneontology.org/amigo/term/GO_0070167
Set type: biological process
Association: gene-biological process associations from curated gene annotations
Measurement: association by literature curation

Genes (26):
CYP27B1, HEY1, FBXO5, SOX9, ROCK2, NOTUM, DDR2, TXLNG, ECM1, AHSG, SGMS2, ANKH, TWIST1, NBR1, AMTN, HEY2, ENPP1, NOS3, CEBPB, S1PR1, ROCK1, BMP2K, ODAPH, TGFB1, GAS6,
NOTCH1
